Mlxipl (MLX interacting protein-like)
Mus musculus, TFLink, small-scale evidence

Targets (15):
- Acaca (acetyl-Coenzyme A carboxylase alpha): inferred by curator [TRRUST]; PMID 15496471, 29087512, 19727214
- Acacb (acetyl-Coenzyme A carboxylase beta): inferred by curator [TRRUST]; PMID 15496471, 29087512
- Fas (Fas cell surface death receptor): inferred by curator [TRRUST]; PMID 29087512, 19727214
- Fasn (fatty acid synthase): inferred by curator [TRRUST]; PMID 15496471, 16891625, 29087512
- Gck (glucokinase): inferred by curator [TRRUST]; PMID 29087512, 20934404
- Gpam (glycerol-3-phosphate acyltransferase, mitochondrial): inferred by curator [TRRUST]; PMID 29087512, 19727214
- Ins1 (insulin I): inferred by curator [TRRUST]; PMID 29087512, 23530060
- Ins2 (insulin II): inferred by curator [TRRUST]; PMID 23530060, 29087512, 20934404
- Klrg1 (killer cell lectin-like receptor subfamily G, member 1): inferred by curator [TRRUST]; PMID 29087512, 20934404
- Mafa (MAF bZIP transcription factor A): inferred by curator [TRRUST]; PMID 29087512, 20934404
- Mstn (myostatin): inferred by curator [TRRUST]; PMID 24451368, 29087512
- Pdx1 (pancreatic and duodenal homeobox 1): inferred by curator [TRRUST]; PMID 29087512, 20934404
- Pklr (pyruvate kinase liver and red blood cell): inferred by curator [TRRUST]; PMID 15496471, 29087512
- Scd1 (stearoyl-Coenzyme A desaturase 1): inferred by curator [TRRUST]; PMID 22546860, 29087512
- Txnip (thioredoxin interacting protein): inferred by curator [TRRUST]; PMID 29087512, 19411249
